Organism: Homo sapiens
Source: Probes & Drugs

Targets (6):
- HPGD (15-hydroxyprostaglandin dehydrogenase): biochemical pActivity 4.55
- HSD17B10 (hydroxysteroid 17-beta dehydrogenase 10): biochemical pActivity 4.5
- RCE1 (Ras converting CAAX endopeptidase 1): biochemical pActivity 5.28
- KDM4E (lysine demethylase 4E): biochemical pActivity 4.5
- GBA1 (glucosylceramidase beta 1): biochemical pActivity 5.8
- ZMPSTE24 (zinc metallopeptidase STE24): biochemical pActivity 5.15

Compound: ML009
